Pathway: Vitamin B6 metabolism
Species: Mus musculus
Database: PANTHER Pathway, Enrichment Map gene sets
Identifier: P02787
Note: members projected from human orthologs

Genes (3):
Psat1, Pnpo, Pdxk
